Organism: Mus musculus
Source: DIANA-TarBase v9

Targets supported by HITS-CLIP (37):
- Vcan (versican)
- Wbp1l (WW domain binding protein 1 like)
- Mthfd2 (methylenetetrahydrofolate dehydrogenase (NAD+ dependent), methenyltetrahydrofolate cyclohydrolase)
- Aif1l (allograft inflammatory factor 1-like)
- Rb1cc1 (RB1-inducible coiled-coil 1)
- Son (Son DNA binding protein)
- Usp34 (ubiquitin specific peptidase 34)
- Tmem63a (transmembrane protein 63a)
- Ptprm (protein tyrosine phosphatase receptor type M)
- Bmpr2 (bone morphogenetic protein receptor type 2)
- Usp9x (ubiquitin specific peptidase 9, X chromosome)
- Zbtb20 (zinc finger and BTB domain containing 20)
- Arid5b (AT-rich interaction domain 5B)
- Zfp280c (zinc finger protein 280C)
- Dennd5b (DENN domain containing 5B)
- Nek7 (NIMA (never in mitosis gene a)-related expressed kinase 7)
- Rc3h2 (ring finger and CCCH-type zinc finger domains 2)
- Senp5 (SUMO/sentrin specific peptidase 5)
- Ccnt2 (cyclin T2)
- mt-Nd5 (NADH dehydrogenase 5, mitochondrial)
- Myom2 (myomesin 2)
- Sf1 (splicing factor 1)
- Rdh14 (retinol dehydrogenase 14 (all-trans and 9-cis))
- Zfp292 (zinc finger protein 292)
- Ppp2r1a (protein phosphatase 2, regulatory subunit A, alpha)
- Prkaa1 (protein kinase, AMP-activated, alpha 1 catalytic subunit)
- Vash2 (vasohibin 2)
- Marveld1 (MARVEL (membrane-associating) domain containing 1)
- Atg3 (autophagy related 3)
- 2510039O18Rik (RIKEN cDNA 2510039O18 gene)
- Ccn4 (cellular communication network factor 4)
- Stag1 (STAG1 cohesin complex component)
- Mbd5 (methyl-CpG binding domain protein 5)
- Zfp280b (zinc finger protein 280B)
- Ints13 (integrator complex subunit 13)
- Smad5 (SMAD family member 5)
- Smurf2 (SMAD specific E3 ubiquitin protein ligase 2)

microRNA: mmu-miR-696
